Organism: Mus musculus
Source: SMPDB, Enrichment Map gene sets
Note: members projected from human orthologs

Genes (6):
Abcc8, Cacna1a, Cacna2d2, Cacnb1, Ins2, Slc2a2

Pathway: Glibenclamide Action Pathway
Identifier: SMP0000460
